GO term: mRNA cleavage and polyadenylation specificity factor complex
Species: Macaca mulatta
Database: Gene Ontology annotations
Description: A multisubunit complex that binds to the canonical AAUAAA hexamer and to U-rich upstream sequence elements on the pre-mRNA, thereby stimulating the otherwise weakly active and nonspecific polymerase to elongate efficiently RNAs containing a poly(A) signal.
Identifier: GO:0005847
Parent terms: is a mRNA cleavage factor complex
Aspect: cellular component
Evidence codes: IBA biological aspect of ancestor; IEA electronic annotation

Genes annotated directly (6):
- TUT1 (terminal uridylyl transferase 1, U6 snRNA-specific): colocalizes with, IEA
- ZC3H3 (zinc finger CCCH-type containing 3): part of, IEA
- CPSF6 (cleavage and polyadenylation specific factor 6): part of, IEA; IBA
- CSNK1A1 (casein kinase 1 alpha 1): colocalizes with, IEA
- NUDT21 (nudix hydrolase 21): part of, IEA
- CPSF3 (cleavage and polyadenylation specific factor 3): part of, IEA; IBA

Genes annotated directly: part of, IBA; IEA (7):
- WDR33 (WD repeat domain 33)
- CPSF4L (cleavage and polyadenylation specific factor 4 like)
- CSTF2 (cleavage stimulation factor subunit 2)
- CPSF7 (cleavage and polyadenylation specific factor 7)
- CPSF4 (cleavage and polyadenylation specific factor 4)
- CPSF2 (cleavage and polyadenylation specific factor 2)
- SYMPK (symplekin scaffold protein)

Genes annotated directly: part of, IBA (4):
SSU72, CSTF2T, A0A5F7ZIA4, LOC693756
